Reduced MHC II cell surface expression
Homo sapiens, Human Phenotype Ontology gene annotations

Expression of major histocompatibility complex class II molecules at the cell surface is below the lower limit of normal.

Identifier: HP:0031390
Synonyms: Abnormal HLA class II surface expression; Reduced human leukocyte antigen class II surface expression
Parent terms: is a Abnormal MHC II cell surface expression

Genes with this phenotype in their diseases (4):
- RFXAP (regulatory factor X associated protein): Immunodeficiency by defective expression of MHC class II (ORPHA:572, obligate)
- RFX5 (regulatory factor X5): Immunodeficiency by defective expression of MHC class II (ORPHA:572, obligate); MHC class II deficiency 5 (OMIM:620818); MHC class II deficiency 3 (OMIM:620816, 6/6)
- RFXANK (regulatory factor X associated ankyrin containing protein): Immunodeficiency by defective expression of MHC class II (ORPHA:572, obligate)
- CIITA (class II major histocompatibility complex transactivator): Immunodeficiency by defective expression of MHC class II (ORPHA:572, obligate)
